# polyradiculoneuropathy

Organism: Homo sapiens
Source: Harmonizome dataset DISEASES Text-mining Gene-Disease Association Evidence Scores
Set type: disease
Association: gene-disease associations from automated text-mining of biomedical literature
Measurement: association by text-mining

Genes (157):
COL6A1, MAG, LSR, BMP2, CST7, KLK8, IFNB1, TMTC1, SH2D2A, HSF4, AVPR2, IVD, PMP22, PARP14, NFASC, CNTNAP1, CAPN15, PSMD13, CD6, TNF, VASN, NOTCH1, IL1B, HFM1, CYREN,
TTR, PDLIM2, GLDN, CD4, CD79A, TNFRSF1B, REXO2, CLDN5, PLA2G1B, CNTN2, TSKU, F8, MBP, ACAN, EPM2A, TAC1, CNTN1, AMPH, ALB, GRM6, MPZ, BIN3, IL1RN, RICTOR, ARHGEF1,
CCL23, IHH, CD86, UBE2K, BMP3, IL6, CCNA2, DLAT, CTSA, FBXW2, RAET1E, ATF3, GCH1, ZC3H12D, NIN, CD1B, PNMA1, CCR2, NGF, TBX1, PGRMC1, IL17A, CCR1, IRX2-DT, TAF8,
GRM4, SLC1A2, RFX1, AIF1, DCD, NRCAM, PPARGC1B, RBFOX3, SKAP2, PTGDS, SNRPD1, VIT, GFAP, LRBA, KLHL27, NDUFS2, HHAT, SERPINA2, CEBPD, PTGS2, HTN3, DPYSL5, AKR1B1, MMP3, MATK,
OCLN, HMGA2, VEGFA, CD276, CXCL10, CD68, IDH2, APOA4, EDA, SACS, AKT3, CNOT2, PIK3CG, KLRC1, CXCL9, IDH1, IFT122, NPS, POMC, FAH, KLRD1, ECE1, KNTC1, IL1A, HPD,
CPN1, BDNF, PENK, NF1, ANKRD11, TOP3A, SPG7, GRM1, ADO, C1orf167, GAP43, LAX1, LY96, DAXX, NPC1, MRC1, HLA-DRB4, CCR5, HP, HLA-DRB5, HPR, CLDN1, CLDN7, IAPP, HLA-DQB3,
ELP1, TBX21, CD83, CD55, TJP1, FOXP3, NELFCD
